Organism: Homo sapiens
Source: DisGeNET, all sources
Class: Disease or Syndrome

Score below 0.1, mostly text-mined (9):
GJA1 CRP EMD IL6 MECP2 NPY PKP2 SCD BTBD8

Disease: Sustained ventricular tachycardia
UMLS: C0750197
